Disease: Joubert syndrome 30
Species: Homo sapiens
Database: Alliance of Genome Resources disease annotations
Description: A Joubert syndrome that has material basis in homozygous or compound heterozygous mutation in the ARMC9 gene on chromosome 2q37.
Identifier: DOID:0080275
Synonyms: ARMC9-RELATED CONDITION; ARMC9-RELATED DISORDERS; ARMC9-related Joubert syndrome; JBTS30
Parent terms: is a Joubert syndrome
Evidence codes: IAGP association of genotype and phenotype

Associated genes (1):
- ARMC9 (armadillo repeat containing 9): implicated, IAGP
